hypothalamus gonadotrophin-releasing hormone neuron development
Danio rerio, Gene Ontology annotations

The process whose specific outcome is the progression of a hypothalamus gonadotrophin-releasing hormone neuron over time, from initial commitment of its fate, to the fully functional differentiated cell.

Identifier: GO:0021888
Parent terms: is a forebrain neuron development; part of hypothalamus gonadotrophin-releasing hormone neuron differentiation
Child terms with annotated genes: gonadotrophin-releasing hormone neuronal migration to the hypothalamus (2)
Aspect: biological process
Evidence codes: IMP mutant phenotype

Genes annotated directly (1):
- lgr4 (leucine rich repeat containing G protein-coupled receptor 4): involved in, IMP PMID:32493844

Further genes annotated to more specific terms (2):
cars2, ndnf
